# PK-45H

Organism: Homo sapiens
Source: Harmonizome dataset Klijn et al., Nat. Biotechnol., 2015 Cell Line Gene Expression Profiles
Set type: cell line
Association: gene-cell line associations by differential expression of gene across cell lines
Measurement: gene expression by RNA-seq

A immortal human cell line cell that has the characteristics: Human pancreatic carcinoma cell line, the same patient as RCB2141. TKG0491(Deposited from Tohoku Univ.). (Cell Line Ontology, CLO_0050106)

High expression (432):
TARS1, GTF2F2, MIR324, NUP155, RPL13AP20, ADAMTS6, DAP, TRIO, ECE1, NFE2L3, BRD9, CPLANE1, LOC100288152, PRKAA1, NNT-AS1, C5orf34, BOD1, MRPS30, OTULIN, CREB5, PITPNM3, DROSHA, NNT, MTMR12, TTC33,
DDX47, NMT2, ZBTB35, LIMK1, CCDC127, EPB41L2, BUB3, DNAH5, FAM86B3P, MT-TF, WDR70, LOC100506639, TRIP13, VIPR1, IRAK1, FOXM1, SLC12A7, PTGER4, ICE1, PLXNA3, OLFML2A, ZFYVE28, PARP4, FAM24B-CUZD1, OPTN,
CCT5, SLC10A3, TUBGCP2, PHF19, VAMP7, RICTOR, NIPBL, PPP4R1L, MICALL2, CIZ1, LOC440028, POLR3A, EXOC3, AP3B1, P2RX6, RIMOC1, DNAJC21, ANXA7, SPTAN1, NF2, F8, NSUN2, MAP2K3, L3HYPDH, IQGAP3,
SCRN1, PKN2, PRAG1, FBXL13, LMBRD2, C11orf68, TENT4A, ASAP1, GFM2, PRRT1, DIAPH3, CLPTM1L, APOBEC3B, SDHA, EFHC1, VTI1A, MT-TL1, CEP128, HERC4, ARHGEF28, LOC100507424, PYROXD2, ATN1, NBPF3, B3GLCT,
DYNC1H1, ARL15, PEX6, GUSBP1, CPED1, ATP6V1D, OSBPL3, WFS1, NCAPD2, MMP24, GNA12, CALHM2, POLK, CEP55, MT-TM, CCNO, EMD, SLC9A3, MKI67, USP5, FAM50A, SUN1, RC3H2, LOC100128653, STK40,
IKBKG, UGCG, MED10, MARCHF3, CEP72, FASTKD3, SREK1, AFAP1L2, ADGRE5, C5orf22, CDK7, RPL37, PCNX4, EPS8, PDE8B, HSPH1, ZMIZ2, INPP5E, RALBP1, LRRN4CL, KIF20B, MIGA2, HCN2, HTR7P1, MYH9,
FAM53A, CARD6, HPCAL1, L1CAM, MUS81, FLJ32255, PABPC1L, NDC80, SNX15, NLN, HYI, LOC100506870, GBP3, RAD1, TAFAZZIN, ACADVL, L3MBTL1, CEP250, MIR22HG, DDX12P, CHLSN, MMP19, MTRR, CRACR2B, CDCA3,
PAIP1, TBC1D5, NUDCD3, VAMP1, GCOM1, NSD2, ABHD12, ZNF622, LOC692247, STARD13, MYO1C, TOMM34, ZDHHC16, AXL, SRD5A1, GPRC5B, STEAP3, ATPSCKMT, TRDMT1, FAM3A, FOXJ2, ITFG2, SEPTIN10, ARHGAP29, GLRX3,
MAN2B2, FCHSD1, DUBR, PITRM1-AS1, UBTD1, LOC100132356, SIRT1, ZDHHC2, FAM171A1, AP2B1, HAUS7, HMGA1, NADK2, ARHGAP26, LOC729603, DPH6-DT, INPP5A, MMP25, APOBEC3A, PLIN4, GOLPH3, POLR2J4, MT-TV, SFXN3, SVIL,
SH2D5, TNPO1, RPL12, PHYH, NR3C2, PDE12, PODXL, WDR1, CCDC9B, HEBP1, SEMA3C, ERAP2, WBP4, CCDC93, TPPP, ZBED11, TPST1, MYH15, QSOX2, ERAP1, SPRN, DPP9, TWSG1, LOC153684, CAV1,
SEMA3A, ADD1, BAG3, LOC100131262, AFAP1, TBC1D13, MTMR1, MT-TD, SLC12A9, GPRC5A, MTCP1, ILK, AFAP1-AS1, KCNJ5-AS1, SUGT1, IDE, FBXL17, EIF3C, CAMSAP1, PLEC, BRIX1, SPTBN1, NDOR1, MAST2, CCDC77,
DAGLB, KATNAL1, COPS7A, ERLIN1, GAS6, KIFC2, PHF3, RHEB, KLHL7, KPNA3, LMNTD2, RAPGEF1, KIFC3, HPS1, NBPF1, ABHD16B, APBB2, PLXNB3, WBP11, DLGAP4, HSF1, GLRX5, JMJD1C, LRRC8C, MPP1,
PITRM1, ZNF839, PLK2, MTCL1, PNMA2, INTS1, CLIP2, GPATCH2L, EVI5L, CDH24, GAD1, ABI3BP, C8G, AP5Z1, SLC25A27, ABTB2, NDUFS6, SLC37A2, ACTR1A, LOC728613, SIM2, ANAPC2, ARHGEF40, GNAI2, MARCHF6,
PALM2AKAP2, ANLN, FADS3, INF2, RASD2, SLC26A6, GUCY2C, PKN3, TOR1B, TMEM185A, ARHGAP21, NECAP2, RPL10, FOXH1, DPP9-AS1, ROCK1, ZFTRAF1, NRBP2, CCNH, APMAP, APOLD1, TNFRSF6B, SCNN1D, SMARCD3, LACC1,
PSMD2, ADISSP, MGAT4B, DDX46, ZBTB4, CYB5R3, ERBIN, RTEL1-TNFRSF6B, SLC39A13, LPCAT1, DHFR, USB1, ZFR, DAB2, ACSL5, MYL12A, EXT1, EEF1AKMT2, SNORA70, MAFK, POMT1, UBE2D4, FLNA, TUFT1, C1RL-AS1,
TK2, DOCK1, AIFM2, CPNE7, CAPN2, BAZ1B, MIR937, RAB42, TGOLN2, PPWD1, TRIM8, PAM, SUPT20H, MIMS1, CENPK, MRPL36, SAMD4A, IL6ST, FHIP2A, LOC100507507, E2F7, MRPL15, EMC3-AS1, CAST, ARHGAP18,
MROH1, MT-TI, TCEA2, CEP192, WDR11, MYBL1, CKAP2, LOXL4, ZNF326, PSMB7, CCDC85C, PHLDB2, STAM, TUBB4B, MTMR11, IQCK, ZFAND2A, CCDC14, TRAF2, AHNAK2, AOX1, PIGT, CREBL2, LOC441124, SNORA56,
SZT2, SLC4A11, TAX1BP1, C3orf18, MN1, TAF9, USPL1

Low expression (861):
MEIOC, TRMT10A, COQ5, INTS14, YTHDC1, LDHAL6A, EIF4E, INTS12, CBR4, LAMTOR3, COG2, C1D, GRSF1, BCDIN3D, RASGRP4, FSAF1, HEXA-AS1, PYM1, LSM14A, PRR5, MRPL53, NPIPA2, PPP1R10, SLC9B1, RCHY1,
RXYLT1, SAXO2, KIF5A, IREB2, CATSPERD, DNAJC14, COX6A1, SLC10A5, KLHL8, ZNF385C, CISD2, MIR4271, LAMTOR5, SELENOF, RSBN1, CHTOP, RAMAC, TM2D3, CEPT1, SNX22, EIF4A3, TMEM183BP, NDUFB4, CNST, TAS2R5,
SNRPE, TSNAX, SEC61B, TADA1, FPGT, CALML4, RBM45, PPIB, DHFR2, BCDIN3D-AS1, ENTPD3-AS1, DARS2, PRR5-ARHGAP8, TMEM167B, JAK1, UQCC6, POTEF, MIR4720, SIKE1, COX18, EMC9, MOCS3, ITGAL, ID2, SNORA2C,
UBE2D3, C1orf162, LYG2, WDR31, SNX31, MFAP1, GDAP2, ALX3, SLC16A4, ASB8, ZNF576, RPS17, SLC39A5, ZRANB2-AS1, METTL18, LOC100507564, USP30, FOXP3, IFT46, ALG6, LOC100507217, SNRNP35, ZSCAN5B, NIPSNAP1, MIR632,
PLD6, DDX20, UQCC4, CHRD, TARS3, LDHB, ZNF672, NDUFC1, ZNF565, H3P6, CACNA1I, SKIC8, DRAM2, DCK, CD79A, HSH2D, SARS1, UTP3, FAAHP1, TMEM70, CDC26, SLX1A-SULT1A3, FGFR4, HNF1A, MIR1244-1,
COA6, IL17RB, KAT8, NDUFAF1, ENOPH1, MIR611, TMEM183A, ANKRD17, NUP210, BCL2L15, TPI1P2, HS2ST1, RBIS, KLHL9, HELQ, POGK, LINC02210, STX6, ZFAND6, CDC37L1, ZFP64, ZNF174, TRIM33, ZNF200, SMC1B,
MTFMT, DLL3, NSL1, SLC2A5, TAF5L, C15orf40, NDUFA12, ACADM, BCL2A1, CSDE1, THAP6, SLC12A5, FBXO8, WDR3, RBM15, SYN1, CPSF4L, FKBP3, SEPHS2, ALDH9A1, GRIK5, RNF39, MTX2, MIR639, CAMKK2,
C3orf62, ZFR2, ZNF407-AS1, LOC100128361, EDC3, GGPS1, GPATCH2, YIPF4, PCBP1-AS1, MAN1A2, TIMMDC1, SDAD1, RECK, PUS10, ALDH1L2, GATM, NUDT9, STXBP5L, TFB2M, LOC100506504, SEC11C, FEM1B, LCMT2, ATP5F1EP2, GRIN2C,
USP33, GAS5-AS1, WARS2, COPS4, TMEM258, AHCYL1, HADH, SEC24B, ID3, LARP7, ADH5, SDHAF1, NAA38, ZNF124, C1orf52, RMDN1, CPT1C, SPAG17, PAM16, GP6, RPL18A, PHOSPHO2, COG7, SLC27A5, DMAC1,
TMEM52, RC3H1, ATP5PB, PGBD4, NLRC3, MIR4426, ANKRD46, FUNDC1, ANKRD13C, SULT1A3, SLC7A5, SRSF11, YBEY, PCGF1, SLC24A5, INHBE, TATDN3, LRIG2, NLGN3, PTRHD1, PLPP6, TYW3, RBM34, C1orf74, SBSPON,
ELOVL7, CIMIP7, RPL34, C1orf50, MRPS18C, MYBPC2, ELOC, ARLN, LOC341056, GATC, CIAO2A, CNOT6L, HSCB, DLGAP3, CCDC175, STXBP3, SFT2D3, SERBP1, NDUFB1, COX7A2, SNX4, CYB561D1, SRSF9, SMAD4, FPGT-TNNI3K,
ZRANB2, UBL5, ZSCAN2, DDX28, IPPK, NOMO1, IL10RB-DT, GSTCD, SLC35D1, C12orf43, EMC4, ZSCAN32, MIR4647, LOC100287329, TRIAP1, UBA5, BSX, DCLRE1B, USO1, TAF1A-AS1, LRFN1, ARL9, C17orf58, RBBP5, RSL24D1,
PMM2, MDS2, SCRN3, COPS9, ZNF764, BBS4, CIAO3, POLR2K, SELENOH, GABPB1-IT1, SPPL3, BCYRN1, MISO1, ASMTL, MIR3917, BCLAF3, RPF1, SNHG8, ARK2N, KLHL26, ARPP19, PEX12, MTERF3, TMEM186, HNRNPD,
LOC148413, TMEM191A, CAMK2A, TOMM20, CDC73, MIR630, IFT70B, RUMY4, CCDC62, LRRC40, WTIP, RTN4IP1, RITA1, CTH, GDPGP1, MCEE, NDUFC2, PDCL3, RYR1, SUMO1P3, HGD, LOC390806, NECTIN4, PAXBP1-AS1, PTAFR,
SCAND2P, VMA12, LINC01547, CNPY2, WDR5B, TIMM17A, MRPS28, NPIPA5, NPIPA3, LINC00471, SNRPA1, TMEM192, TMEM81, PNLDC1, MIR3658, PPIEL, MYBPC3, ZNF821, H2AC12, TMEM9, SNORD98, SNUPN, FABP3, USP50, BCAS2,
POP5, LSM7, MAPKAPK5, OTUD6B-AS1, PDCD7, COLEC11, TOR3A, MRPS7, ANKRD65, BPNT1, XPR1, FABP6, MIER1, LAMP3, ANKRD6, NDUFA13, SS18, PRKCZ, MPC2, IRAG1, SCYL3, GOLGA6L5P, OSTC, SLC25A32, STOML2,
PRPF39, MRPS14, PDIA3, ZDHHC21, UBE2MP1, RPL6, DNALI1, NAALAD2, GTF2A2, SERF2-C15ORF63, FRS3, RFXANK, EDARADD, PIGC, ANGEL2, CCDC87, LOC100129216, H2AZ1, ATPAF1, ZNF771, MOB1B, RPL22, NOX1, METTL14, GAR1,
C4orf36, TMEM184C, ZSCAN12P1, PIGP, KANK1, METTL2A, RIDA, CCNT2-AS1, UCK2, STRIP1, SDHAF4, ECT2L, TRMT10C, SMG8, NRF1, FKBPL, UQCR11, NUP50-DT, ZNF263, ATP5MC3, NUP54, ANKLE1, BCAS3, FLYWCH2, RAB6B,
MAD2L1, POU2F1, RNU2-1, NLRC4, GNB4, FER1L5, PSMA5, PSTPIP1, ST20-AS1, MED18, MORF4L1, COL2A1, SRBD1, MIR1292, SENP8, CCER2, NAALADL1, CHDH, ERCC4, PATJ, CLPX, MIR4700, ZBTB37, EIF3J-DT, MAD2L1BP,
LOC145837, NDUFB11, RNU2-2, MFAP2, CASP6, NSUN3, MORF4L2-AS1, BLOC1S4, KCNAB1, MIR1244-2, ACAD11, TMEM177, SMARCAD1, PNKD, COX7A2L, ZNF41, ARL10, AKR1A1, NOP10, MIR4723, COP1, GTF2H3, KIAA0040, MAIP1, UQCRFS1,
ZNF791, KATNBL1, UBR5, DESI2, CLCC1, IFT70A, ABHD1, TRAF3IP3, LOC100507291, ARMCX5, EAF2, C2orf76, GPM6B, ZRSR2, ZC3H10, VTN, MGAT3, PGBD2, IMMP1L, PARVB, MRPL46, ATF4, RPUSD2, CYREN, PIN4,
IQCH-AS1, KDM8, HSD17B14, RABGGTB, RPL38, NSMCE1, LMTK3, PIGF, GNAI3, OAZ2, RPL17-C18orf32, CCNP, LOC283788, YWHAEP1, ZP3, ZNF740, TMEM140, ZNF26, TUBD1, SERF2, NUDT16L1, PDIA3P1, METTL9, CHMP2A, SNHG11,
PPP1R15B, GCSHP3, COX17, CNBP, HELZ, SCARNA2, ARF2P, RAB3B, SPATA31H1, UBL7-DT, CHAC1, QPRT, ERI2, CCDC142, CD24, MORC2-AS1, RASAL1, LOC339666, NHLH1, SURF1, G3BP2, RCN3, WDR77, LOC283588, MRPL20,
USP2, UBE3A, UQCRB, RNF41, IER3IP1, TTF2, ZNF101, GOSR1, RPL19P12, ACTA1, YBX2, YEATS4, DBR1, HDHD3, ANKRD19P, ZNF518A, ABCC11, ABCB10, PPA2, RORA, TIPIN, BCL7A, MEI1, TINCR, ASB7,
RMI2, RNF25, RCL1, KRT10, SF3B6, MPZ, MAPKAPK5-AS1, MAP7D2, ZNF652, IGFBP3, NSMCE3, GNG13, ETFRF1, PODXL2, JUNB, SLC5A4, TSPAN18, LGALS4, BBS5, NDUFA3, METAP1, AP1AR, NARS1, RAN, TCF12,
TERF1, MIR1282, GABPB2, TIMM21, ZNF17, CSNK1G1, CRHR1, RNF34, TOGARAM1, LOC145783, SPHAR, COPS5, NXT2, GALR2, DNAH10, PPIL3, VPS25, UQCRBP1, B4GALNT4, YAF2, MTAP, MRPS15, TAF15, CRTC1, SNX11,
ACP1, LOC643387, ZBTB9, GMCL1, DNAL4, MIX23, HILPDA, ZSCAN16-AS1, LSM2, NUP210L, TUBB1, TSLIG3C, ATP9B, OXLD1, PLA2G12A, EGR1, TRMT112, GABPB1-AS1, ST20-MTHFS, EPS8L1, ARIH1, PCBP1, TXNL4A, PROCA1, IMP3,
ZNF670, TM7SF2, ACTMAP, C15orf61, SFT2D2, NDUFB3, FARS2, EEF2K, TSNAX-DISC1, ANKRD36BP1, ZC3H12B, ZZZ3, ZNF710, NRAS, URB2, COX6B1, PIAS1, IVNS1ABP, IL20RB, CFAP210, ITGA7, PRPF38B, U2AF1L4, FAM86C2P, WASH7P,
METTL1, MSI1, PHOX2A, MFF, LOC100506114, FBXO21, INTS7, RRM2, DHRSX, UFSP1, SMIM8, RAP1A, DPM3, PPP1R7, ZNF853, ZNF136, GIGYF2, CEP44, AHCTF1, MRPL3, CENPP, WAS, ZBED1, ELL3, KDM2B,
MTHFS, USP7, ATP5MC1, GLRX2, TCEANC, SHOX2, TMEM128, SLC19A2, GSDMA, EVL, PAGR1, ANP32A, CATSPERH, CDK12, PPFIBP2, HDDC3, MTRF1L, ZBTB22, LIN54, COX6C, NCBP2, SUDS3, TMED6, ABHD17B, SNORD45B,
CMC1, PEX7, RPL30, SYP, RPS29, HYPK, ZNF784, NDUFAB1, TCEANC2, TLNRD1, FBXO6, SERINC4, NICOL1, TDG, NKD1, TSFM, ADAM19, MRPL50, RAB11FIP4, CPSF6, NBPF14, SRSF3, MRPS11, HIPK1, CLTRN,
OVOL3, ASMTL-AS1, ZNF407, UBXN8, MRPS21, GRAMD1B, MAPK6, RAB4A, DDX59, GRID2IP, RBM4, CEACAM19, ADAM1A, ECE2, DIP2B, POLR3B, TMEM182, SNRPG, IRF2BP2, LOC732360, CAND2, AIMP1, GNG5, PECR, MTHFD2L,
SECISBP2, STK16, XKR9, ANKRD13C-DT, GEMIN6, CHST6, LSM6, TIMM10, FRRS1, LOC400590, TMEM254-AS1, TRIP4, BRI3BP, OIP5-AS1, PET100, SMIM7, ATXN7L3B, LHB, NAB2, C21orf91-OT1, GNAT2, ZNF189, TMEM223, SUOX, CENPQ,
RPLP0, CPNE3, TMCO1, TTC5, ST20, ARHGAP30, GNB1L, MRPS18A, RPL36A, ARMH1, LPAR2, LYRM2, ETFA, ZKSCAN4, MOB4, GUSBP4, GRIN3A, PLGRKT, TTYH1, ZNHIT2, ATP5MJ, ADNP2, CYFIP2, MED11, ZBTB11-AS1,
GON7, ILKAP, RNPEP, SGPP2, ARMC7, SULT1A2, KLHL27, LOC648771, APOL4, RNF111, TSPOAP1-AS1
